Starch and Sucrose Metabolism
Homo sapiens, PathWhiz, Enrichment Map gene sets

Identifier: PW088364

Genes (14):
GPI, UGP2, GUSB, HK2, PGM2L1, Ugt2b1, GYS2, SI, UGDH, AGL, PYGL, PGM1, Amy2, GCK
